Phenotype: normal septum location
Species: Schizosaccharomyces pombe
Database: PomBase single-locus phenotype annotations
Description: A physical cellular phenotype observed in the vegetative growth phase of the life cycle in which a cell has a septum in the normal location at the midpoint of the long axis of the cell.
Identifier: FYPO:0002253
Synonyms: normal septum location during vegetative growth; normally localized septum
Parent terms: is a normal subcellular component
Child terms with annotated genes: inviable swollen elongated mononucleate vegetative cell with normally localized septum (1)

Genes whose perturbation gives this phenotype (20):
- acp1 (F-actin-capping protein alpha subunit): acp1delta (deletion, microscopy) PMID:15743909
- acp2 (F-actin-capping protein beta subunit acp2): acp2delta (deletion, microscopy) PMID:15743909
- fig4 (inositol polyphosphate phosphatase): fig4delta (deletion, microscopy) PMID:29975157
- imp2 (F-BAR domain protein Imp2): imp2-11E (amino_acid_mutation, Not assayed or wild type, microscopy) PMID:34402513; imp2-17E (amino_acid_mutation, Knockdown, microscopy) PMID:34402513; imp2-11A (amino_acid_mutation, Not assayed or wild type, microscopy) PMID:34402513
- inp53 (inositol polyphosphate phosphatase): inp53delta (deletion, microscopy) PMID:29975157
- lsb6 (1-phosphatidylinositol 4-kinase Lsb6): lsb6delta (deletion, microscopy) PMID:29975157
- mid1 (anillin-related medial ring protein Mid1): mid1-(1-800) (partial_amino_acid_deletion, Not assayed or wild type, microscopy) PMID:22427686; mid1-(1-100)-(401-800) (partial_amino_acid_deletion, Not assayed or wild type, microscopy) PMID:22427686; mid1-(1-100)-(401-920) (partial_amino_acid_deletion, Not assayed or wild type, microscopy) PMID:22427686; 5 more
- myo51 (myosin type V): myo51delta (deletion, microscopy) PMID:28784611
- ncs1 (calcium-binding protein): ncs1delta (deletion, microscopy) PMID:29975157
- par2 (serine/threonine protein phosphatase PP2A regulatory subunit B-56 Par2): par2delta (deletion, microscopy) PMID:10757751
- pik1 (1-phosphatidylinositol 4-kinase Pik1): pik1-11 (amino_acid_mutation, Not assayed or wild type, microscopy) PMID:37815455
- pom1 (DYRK family cell polarity protein kinase Pom1): pom1-as1 (amino_acid_mutation, Knockdown, microscopy) PMID:24316795; pom1delta305N (partial_amino_acid_deletion, Not assayed or wild type, microscopy) PMID:24316795; pom1-6A (amino_acid_mutation, Not assayed or wild type, microscopy) PMID:24554432
- pos5 (NADH kinase Pos5): pos5delta (deletion, microscopy) PMID:28784611
- ptn1 (phosphatidylinositol-3,4,5-trisphosphate3-phosphatase Ptn1): ptn1delta (deletion, microscopy) PMID:29975157
- sac12 (inositol polyphosphate phosphatase): sac12delta (deletion, microscopy) PMID:29975157
- sfk1 (inositol lipid-mediated signaling protein Sfk1): sfk1delta (deletion, microscopy) PMID:29975157
- syj1 (inositol-1,4,5-trisphosphate 5-phosphatase 1): syj1delta (deletion, microscopy) PMID:29975157
- syj2 (inositol-1,4,5-trisphosphate 5-phosphatase 2): syj2delta (deletion, microscopy) PMID:29975157
- vac14 (phosphatidylinositol synthesis protein): vac14delta (deletion, microscopy) PMID:29975157
- ymr1 (myotubularin family phosphatidylinositol-3-phosphatase): ymr1delta (deletion, microscopy) PMID:29975157

Further genes annotated to more specific terms (1):
nuc2
